PMC5923349 F4
Homo sapiens, Enrichr library PFOCR Pathways 2023

Study: PMC5923349
Set type: genes read from a pathway figure of a published paper
Resource: https://pfocr.wikipathways.org/

Genes (13):
- RAB13 (RAB13, member RAS oncogene family)
- MST1 (macrophage stimulating 1)
- CD4 (CD4 molecule)
- LPL (lipoprotein lipase)
- BCR (BCR activator of RhoGEF and GTPase)
- FOXP3 (forkhead box P3)
- LATS1 (large tumor suppressor kinase 1)
- TAFAZZIN (tafazzin, phospholipid-lysophospholipid transacylase)
- CD19 (CD19 molecule)
- CCR7 (C-C motif chemokine receptor 7)
- SAV1 (salvador family WW domain containing protein 1)
- RHOA (ras homolog family member A)
- APCS (amyloid P component, serum)
